Organism: Drosophila melanogaster
Source: Gene Ontology annotations
Aspect: biological process
Evidence codes: IBA biological aspect of ancestor; IEA electronic annotation; IEP expression pattern; IGI genetic interaction; IMP mutant phenotype; TAS traceable author statement

Genes annotated directly (32):
- Dlc90F (Dynein light chain 90F): involved in, IMP PMID:15090621
- S-Lap8 (Sperm-Leucylaminopeptidase 8): involved in, IMP PMID:30802236; IEA
- Arp53D (Actin-related protein 53D): acts upstream of or within negative effect, IMP PMID:34282725
- Bruce (BIR repeat containing ubiquitin-conjugating enzyme): involved in, IMP PMID:12737804
- S-Lap2 (Sperm-Leucylaminopeptidase 2): involved in, IMP PMID:30802236; IEA
- Exo84 (Exocyst 84): involved in, IMP PMID:20237161
- ProtB (Protamine B): involved in, IGI with ProtA PMID:25236732
- S-Lap5 (Sperm-Leucylaminopeptidase 5): involved in, IMP PMID:30802236; IEA
- S-Lap4 (Sperm-Leucylaminopeptidase 4): involved in, IMP PMID:30802236; IEA
- can (cannonball): involved in, IMP PMID:11316795
- CG4511 (uncharacterized protein): involved in, IMP PMID:39480878
- Adgf-A2 (Adenosine deaminase-related growth factor A2): involved in, IEP PMID:10967093
- S-Lap7 (Sperm-Leucylaminopeptidase 7): involved in, IMP PMID:30802236; IEA
- WASp (WASp): involved in, IMP PMID:21652648
- Cby (Chibby): involved in, IMP PMID:22508513
- Mst98Ca (Male-specific RNA 98Ca): involved in, IEP PMID:8441407
- aly (always early): involved in, TAS PMID:11076766
- CG43167 (uncharacterized protein): involved in, IMP PMID:39903197
- sktl (skittles): involved in, IMP PMID:20237161
- Sec8 (Secretory 8): involved in, IMP PMID:20237161
- Ack (Activated Cdc42 kinase): involved in, IMP PMID:23562806
- S-Lap1 (Sperm-Leucylaminopeptidase 1): involved in, IMP PMID:30802236; IEA
- Vrp1 (Verprolin 1): involved in, IMP PMID:21652648
- loopin-1 (loopin-1): involved in, IMP PMID:30802236; IEA
- S-Lap3 (Sperm-Leucylaminopeptidase 3): involved in, IMP PMID:30802236; IEA
- EndoG (Endonuclease G): involved in, IMP PMID:22421049
- Tssk (Testis-specific serine/threonine kinase): involved in, IBA
- sns (sticks and stones): involved in, IMP PMID:21652648
- heph (hephaestus): involved in, IMP PMID:12805208
- Cdc42 (Cell division cycle 42): involved in, IMP PMID:21652648
- Mst98Cb (Male-specific RNA 98Cb): involved in, IEP PMID:8441407
- ProtA (Protamine A): involved in, IGI with ProtB PMID:25236732; IMP PMID:25236732

Further genes annotated to more specific terms (115):
- Act5C (Actin 5C)
- alphaTub84D (alpha-Tubulin at 84D)
- ana1 (anastral spindle 1)
- asl (asterless)
- atlas (atlas)
- aux (auxilin)
- B9d2 (B9d2)
- blanks (blanks)
- Bug22 (Basal body up regulated gene 22)
- Cds (CDP-diacylglycerol synthase)
- Cep135 (Centrosomal protein 135kDa)
- CG12395 (uncharacterized protein)
- CG13032 (uncharacterized protein)
- CG14835 (uncharacterized protein)
- CG16719 (uncharacterized protein)
- CG17118 (uncharacterized protein)
- CG17687 (uncharacterized protein)
- CG30268 (uncharacterized protein)
- CG30275 (uncharacterized protein)
- CG34297 (uncharacterized protein)
- CG42355 (uncharacterized protein)
- CG6980 (uncharacterized protein)
- Chc (Clathrin heavy chain)
- cmb (combover)
- Cog1 (Component of oligomeric golgi complex 1)
- Cog2 (Component of oligomeric golgi complex 2)
- Cog3 (Component of oligomeric golgi complex 3)
- Cog4 (Component of oligomeric golgi complex 4)
- Cog6 (Component of oligomeric golgi complex 6)
- Cog7 (Component of oligomeric golgi complex 7)
- Cog8 (Component of oligomeric golgi complex 8)
- ctp (cut up)
- Cul3 (Cullin 3)
- Cyt-c-d (Cytochrome c distal)
- Dark (Death-associated APAF1-related killer)
- Dhc36C (Dynein heavy chain at 36C)
- Dhc62B (Dynein heavy chain at 62B)
- Diap1 (Death-associated inhibitor of apoptosis 1)
- didum (dilute class unconventional myosin)
- dila (dilatory)
- dj (don juan)
- Dnaaf3 (Dynein axonemal assembly factor 3)
- Dnah3 (dynein, axonemal, heavy chain 3)
- Dredd (Death related ced-3/Nedd2-like caspase)
- Dronc (Death regulator Nedd2-like caspase)
- Duba (Deubiquitinating enzyme A)
- EcR (Ecdysone receptor)
- eIF2A (eukaryotic translation initiation factor 2A)
- eIF3m (eukaryotic translation initiation factor 3 subunit m)
- Fadd (Fas-associated death domain)
- fan (farinelli)
- Fmr1 (Fragile X messenger ribonucleoprotein 1)
- fws (four way stop)
- fzo (fuzzy onions)
- gdrd (goddard)
- gish (gilgamesh)
- gudu (gudu)
- HBS1 (HBS1)
- hmw (hemingway)
- HP1e (Heterochromatin Protein 1e)
- hyd (hyperplastic discs)
- Hydr2 (alpha/beta hydrolase2)
- Iswi (Imitation SWI)
- jar (jaguar)
- klhl10 (kelch like family member 10)
- Klp59D (Kinesin-like protein at 59D)
- knon (knotted onions)
- Lasp (lasp)
- Lkb1 (Lkb1 kinase)
- Mer (Merlin)
- mfr (misfire)
- milt (milton)
- mlt (mulet)
- Mst77F (Male-specific transcript 77F)
- Mst77Y-13 (Male-specific transcript 77Y 13)
- Mst77Y-7 (Male-specific transcript 77Y 7)
- Mst84Da (Male-specific RNA 84Da)
- Mst84Db (Male-specific RNA 84Db)
- Mst84Dc (Male-specific RNA 84Dc)
- Mst84Dd (Male-specific RNA 84Dd)
- Nap1 (Nucleosome assembly protein 1)
- nes (nessy)
- Npc1a (Niemann-Pick type C-1a)
- nsr (novel spermatogenesis regulator)
- ntc (nutcracker)
- orb2 (orb2)
- Osbp (Oxysterol binding protein)
- oys (oysgedart)
- pAbp (poly(A) binding protein)
- pal (paternal loss inducer)
- Past1 (Putative Achaete Scute Target 1)
- pelo (pelota)
- Pen (Pendulin)
- peo (pendolino)
- Pif1A (PFTAIRE-interacting factor 1A)
- poe (purity of essence)
- PolG1 (DNA polymerase gamma subunit 1)
- porin (porin)
- Prosalpha6T (Proteasome alpha6 subunit, Testis-specific)
- Prtl99C (Protamine-like 99C)
- Rsph3 (Radial spoke head protein 3)
- SAK (Sak kinase)
- scat (scattered)
- ScsbetaA (Succinyl-coenzyme A synthetase beta subunit, ADP-forming)
- shi (shibire)
- soti (scotti)
- sw (short wing)
- Taz (Tafazzin)
- tctn (tectonic)
- Tpl94D (Transition protein-like 94D)
- TTLL1A (Tubulin tyrosine ligase-like 1A)
- TTLL1B (Tubulin tyrosine ligase-like 1B)
- TTLL3B (Tubulin tyrosine ligase-like 3B)
- unc (uncoordinated)
- yuri (yuri gagarin)

GO term: spermatid development
The process whose specific outcome is the progression of a spermatid over time, from its formation to the mature structure.
Identifier: GO:0007286
Synonyms: spermatid cell development; spermiogenesis
Parent terms: is a germ cell development; part of spermatid differentiation
Child terms with annotated genes: acrosome assembly (2); Nebenkern assembly (3); spermatid nucleus differentiation (28); sperm individualization (61); sperm capacitation (2); sperm flagellum assembly (35)
